ULBP2
Homo sapiens, Enrichr library BioPlex 2017

Set type: proteins that physically interact with the named protein or belong to its complex
Resource: http://bioplex.hms.harvard.edu/

Genes (14):
ANKRD12, CDC50B, DUS4L, DUSP22, FCGRT, GJB7, HOXB5, IDO2, MED21, MTUS2, RAET1E, SLC39A5, SLC4A8, TNFSF8
